Organism: Homo sapiens
Source: miEAA, miRTarBase mature

microRNAs (53):
hsa-miR-7156-3p hsa-miR-29a-3p hsa-miR-34a-5p hsa-miR-92a-3p hsa-miR-3714 hsa-miR-4328 hsa-miR-32-5p hsa-miR-424-5p hsa-miR-548e-5p hsa-miR-377-3p hsa-miR-6873-3p hsa-miR-15b-5p hsa-miR-513a-3p hsa-miR-320a-3p hsa-miR-6817-3p hsa-miR-3978 hsa-miR-195-5p hsa-miR-342-3p hsa-miR-15a-5p hsa-miR-922 hsa-miR-196a-5p hsa-miR-103a-3p hsa-miR-1910-3p hsa-miR-205-5p hsa-miR-6833-3p
hsa-miR-363-3p hsa-miR-548an hsa-miR-92b-3p hsa-miR-107 hsa-miR-6511a-5p hsa-miR-3148 hsa-miR-34c-5p hsa-miR-21-5p hsa-miR-25-3p hsa-miR-513c-3p hsa-miR-497-5p hsa-miR-367-3p hsa-miR-449a hsa-miR-6124 hsa-miR-16-5p hsa-miR-4768-5p hsa-miR-6838-5p hsa-miR-8485 hsa-miR-5047 hsa-miR-3606-3p hsa-miR-23b-3p hsa-miR-7110-3p hsa-miR-449b-5p hsa-miR-548au-3p hsa-miR-1301-3p
hsa-miR-6809-3p hsa-miR-26a-5p hsa-let-7b-5p

microRNA set: CPEB3
